Organism: Homo sapiens
Source: Enrichr library PFOCR Pathways 2023
Set type: genes read from a pathway figure of a published paper
Resource: https://pfocr.wikipathways.org/

Genes (86):
- ACSL3 (acyl-CoA synthetase long chain family member 3)
- AIFM1 (apoptosis inducing factor mitochondria associated 1)
- AKAP8 (A-kinase anchoring protein 8)
- CALU (calumenin)
- CDC37 (cell division cycle 37, HSP90 cochaperone)
- CTCF (CCCTC-binding factor)
- DDX50 (DExD-box helicase 50)
- DNAJA1 (DnaJ heat shock protein family (Hsp40) member A1)
- DPM1 (dolichyl-phosphate mannosyltransferase subunit 1, catalytic)
- EMD (emerin)
- FASN (fatty acid synthase)
- FKBP8 (FKBP prolyl isomerase 8)
- GLUD1 (glutamate dehydrogenase 1)
- GM10499
- GM8909
- H2-BL
- H2-D1
- H2-K1
- H2-Q1
- H2-Q10
- H2-Q2
- H2-Q4
- H2-Q6
- H2-Q7
- HLA-A (major histocompatibility complex, class I, A)
- HLA-B (major histocompatibility complex, class I, B)
- HLA-C (major histocompatibility complex, class I, C)
- HNRNPM (heterogeneous nuclear ribonucleoprotein M)
- HSP90AA1 (heat shock protein 90 alpha family class A member 1)
- KPNB1 (karyopherin subunit beta 1)
- LAS1L (LAS1 like ribosome biogenesis factor)
- LBR (lamin B receptor)
- MAGED2 (MAGE family member D2)
- MATR3 (matrin 3)
- MAZ (MYC associated zinc finger protein)
- MCMBP (minichromosome maintenance complex binding protein)
- MOGS (mannosyl-oligosaccharide glucosidase)
- MRPS7 (mitochondrial ribosomal protein S7)
- MSI1 (musashi RNA binding protein 1)
- MYBBP1A (MYB binding protein 1a)
- NFKB2 (nuclear factor kappa B subunit 2)
- NOL9 (nucleolar protein 9)
- NOM1 (nucleolar protein with MIF4G domain 1)
- NOP56 (NOP56 ribonucleoprotein)
- NOP58 (NOP58 ribonucleoprotein)
- NTPCR (nucleoside-triphosphatase, cancer-related)
- NUCLEOLIN (nucleolin multifunctional protein)
- PFKP (phosphofructokinase, platelet)
- PGAM5 (PGAM family member 5, mitochondrial serine/threonine protein phosphatase)
- PRKDC (protein kinase, DNA-activated, catalytic subunit)
- PRPF19 (pre-mRNA processing factor 19)
- RBFOX2 (RNA binding fox-1 homolog 2)
- RBM39 (RNA binding motif protein 39)
- RCN1 (reticulocalbin 1)
- RCN2 (reticulocalbin 2)
- RELA (RELA proto-oncogene, NF-kB subunit)
- RHOT2 (ras homolog family member T2)
- RPL10 (ribosomal protein L10)
- RPL17 (ribosomal protein L17)
- RPL17-PS8
- RPL19 (ribosomal protein L19)
- RPL24 (ribosomal protein L24)
- RPN1 (ribophorin I)
- RPS12 (ribosomal protein S12)
- RPS19 (ribosomal protein S19)
- RPS6 (ribosomal protein S6)
- RPS9 (ribosomal protein S9)
- RRP12 (ribosomal RNA processing 12 homolog)
- SEC16A (SEC16 homolog A, endoplasmic reticulum export factor)
- SEC63 (SEC63 protein translocation regulator)
- SFXN4 (sideroflexin 4)
- SLC25A10 (solute carrier family 25 member 10)
- SLC25A11 (solute carrier family 25 member 11)
- SLC25A12 (solute carrier family 25 member 12)
- SLC25A13 (solute carrier family 25 member 13)
- SLC25A22 (solute carrier family 25 member 22)
- SMC1A (structural maintenance of chromosomes 1A)
- TECR (trans-2,3-enoyl-CoA reductase)
- TRAF2 (TNF receptor associated factor 2)
- TRAF3 (TNF receptor associated factor 3)
- TRIM28 (tripartite motif containing 28)
- VEZF1 (vascular endothelial zinc finger 1)
- WDR6 (WD repeat domain 6)
- YME1L1 (YME1 like 1 ATPase)
- ZFP281
- ZNF281 (zinc finger protein 281)

Set: PMC5295629 F4
Study: PMC5295629
